methionyl-tRNA formyltransferase activity (GO:0004479)
Mus musculus, miEAA, GO Annotations indirect mature

microRNAs (11):
mmu-miR-3071-5p, mmu-miR-3097-3p, mmu-miR-7b-5p, mmu-miR-126a-5p, mmu-miR-717, mmu-miR-362-3p, mmu-miR-329-3p, mmu-miR-7a-5p, mmu-miR-1933-3p, mmu-miR-1927, mmu-miR-5119
